system development
Sus scrofa, Gene Ontology annotations

The process whose specific outcome is the progression of an organismal system over time, from its formation to the mature structure. A system is a regularly interacting or interdependent group of organs or tissues that work together to carry out a given biological process.

Identifier: GO:0048731
Parent terms: is a anatomical structure development; part of multicellular organism development
Child terms with annotated genes: skeletal system development (165); urogenital system development (10); vasculature development (207); immune system development (61); nervous system development (1003); central nervous system development (360); peripheral nervous system development (23); ventricular system development (6); limbic system development (25); preganglionic parasympathetic fiber development (8); endocrine system development (32); exocrine system development (7); autonomic nervous system development (26); enteric nervous system development (10); sympathetic nervous system development (13); parasympathetic nervous system development (10); sensory system development (143); digestive system development (44); pharyngeal system development (11); respiratory system development (45); hepaticobiliary system development (19); reproductive system development (95); renal system development (127); circulatory system development (363)
Aspect: biological process
Further genes annotated only to more specific terms: 1551
Evidence codes: IBA biological aspect of ancestor; IEA electronic annotation

Genes annotated directly (2):
- DPPA2 (developmental pluripotency associated 2): involved in, IBA
- DPPA4 (developmental pluripotency associated 4): involved in, IBA

Genes annotated directly: involved in, IEA (68):
ACTL6A, ACVR1, APAF1, ATOH1, ATOH7, CD44, CER1, CHRD, CTNS, DHH, EGR3, EPHA3, EPHB1, EPHB4, FBN2, FBN3, FBXW7, FOXE1, FOXE3, FOXF1, FOXF2, FOXP1, FOXP2, FRAS1, FZD5,
HES5, HNF1B, IFT54, IHH, INHA, INHBA, INSR, ITGA3, JAM3, JARID2, KDR, KIF26A, KIF26B, LAMA5, LEPR, LHX1, LRP4, LRP5, MIA3, MKKS, NAGLU, NOTCH2, NTRK3, NUP133, PAX2,
PITX2, PSPN, RAB23, RASA1, SALL2, SCN5A, SEMA3F, SIM1, SIM2, TGFB3, TNN, UBE3A, VCAN, WNT2, WNT2B, WNT3, WNT7A, WNT7B
